Organism: Homo sapiens
Source: miEAA, miRTarBase mature

microRNAs (30):
hsa-miR-134-5p, hsa-miR-1470, hsa-miR-18a-3p, hsa-miR-1976, hsa-miR-2276-5p, hsa-miR-3118, hsa-miR-3136-5p, hsa-miR-3164, hsa-miR-331-5p, hsa-miR-3692-5p, hsa-miR-4439, hsa-miR-4513, hsa-miR-4667-3p, hsa-miR-4687-5p, hsa-miR-4722-3p, hsa-miR-4749-3p, hsa-miR-4750-3p, hsa-miR-6071, hsa-miR-6509-5p, hsa-miR-660-3p, hsa-miR-6727-3p, hsa-miR-6747-3p, hsa-miR-6820-3p, hsa-miR-6846-3p, hsa-miR-6855-3p,
hsa-miR-6856-3p, hsa-miR-6857-3p, hsa-miR-6859-3p, hsa-miR-7977, hsa-miR-93-3p

microRNA set: SH2D5
